Organism: Homo sapiens
Source: DGIdb

Targets (5):
- APOBEC3G (apolipoprotein B mRNA editing enzyme catalytic subunit 3G): DTC
- NFE2L2 (NFE2 like bZIP transcription factor 2): DTC
- TDP1 (tyrosyl-DNA phosphodiesterase 1): DTC
- APEX1 (apurinic/apyrimidinic endodeoxyribonuclease 1): DTC
- TRPA1 (transient receptor potential cation channel subfamily A member 1): activator; GuideToPharmacology

Compound: BENZOQUINONE
